Organism: Homo sapiens
Source: DISEASES (Jensen lab), knowledge channel; confidence from 1 to 5

Genes annotated directly: confidence 5, MedlinePlus (36):
AR, BRCA1, BRCA2, CD82, CDH1, CHEK2, EHBP1, ELAC2, EP300, EPHB2, EZH2, FGFR2, FGFR4, GNMT, HNF1B, HOXB13, IGF2, ITGA6, KLF6, LRP2, MAD1L1, MED12, MSMB, MSR1, MXI1,
NBN, PCNT, PLXNB1, PTEN, RNASEL, SRD5A2, STAT3, TGFBR1, WRN, WT1, ZFHX3

Term: prostate disease
Pathological processes involving the PROSTATE or its component tissues.
Identifier: DOID:47
Synonyms: prostatic disease; prostatic diseases
Parent terms: is a male reproductive system disease
Child terms with annotated genes: Prostatic Neoplasms (36)
